GO term: tRNA pseudouridine(55) synthase activity
Species: Rattus norvegicus
Database: Gene Ontology annotations
Description: Catalysis of the reaction: uridine(55) in tRNA = pseudouridine(55) in tRNA.
Identifier: GO:0160148
Parent terms: is a tRNA pseudouridine synthase activity
Aspect: molecular function
Evidence codes: IBA biological aspect of ancestor; IEA electronic annotation; ISO sequence orthology; ISS sequence or structural similarity

Genes annotated directly (3):
- Pus10 (pseudouridine synthase 10): enables, IEA; IBA; ISO
- Trub1 (TruB pseudouridine synthase family member 1): enables, IEA; ISS; ISO
- Trub2 (TruB pseudouridine synthase family member 2): enables, IEA; ISS; ISO
